Disease: adrenoleukodystrophy
Species: Homo sapiens
Database: GenCC gene-disease validity submissions
Identifier: MONDO:0018544

Genes (2):
- ABCD1 (ATP binding cassette subfamily D member 1): definitive (x-linked, ClinGen) PMID:7668254 PMID:7825602; strong (x-linked, Labcorp Genetics (formerly Invitae)) PMID:11748843 PMID:22483867; definitive (x-linked, G2P) PMID:7904210 PMID:8441467; strong (x-linked, PanelApp Australia); 1 more
- SCD (stearoyl-CoA desaturase): limited (autosomal recessive, PanelApp Australia) PMID:10899171 PMID:33690217
